syndromic X-linked intellectual disability Siderius type
Caenorhabditis elegans, Alliance of Genome Resources disease annotations

A syndromic X-linked intellectual disability characterized by mild to moderate intellectual disability, long face and a broad nasal tip with in some cases cleft lip/palate, preaxial polydactyly and cryptorchidism that has material basis in mutation in the PHF8 gene on chromosome Xp11.22.

Identifier: DOID:0060812
Synonyms: MRXSSD; PHF8-related condition; Siderius Hamel syndrome; Siderius X-linked mental retardation syndrome; syndromic X-linked intellectual developmental disorder, Siderius type; syndromic X-linked mental retardation, Siderius type
Parent terms: is a syndromic X-linked intellectual disability; is a X-linked recessive disease; is a syndrome
Evidence codes: IEA electronic annotation

Associated genes (2):
- jmjd-1.2 (JmjC domain-containing protein;Lysine-specific demethylase 7 homolog): implicated via orthology, IEA based on PHF8 (Hsa), Phf8 (Mmu)
- jmjd-1.1 (JmjC domain-containing protein): implicated via orthology, IEA based on PHF8 (Hsa)
